regulation of removal of superoxide radicals
Arabidopsis thaliana, Gene Ontology annotations

Any process that modulates the frequency, rate or extent of removal of superoxide radicals.

Identifier: GO:2000121
Synonyms: regulation of removal of O2-; regulation of removal of oxygen free radicals
Parent terms: is a regulation of superoxide metabolic process; is a regulation of cellular response to oxidative stress; is a regulation of response to reactive oxygen species
Regulates: regulates removal of superoxide radicals
Aspect: biological process
Evidence codes: IMP mutant phenotype

Genes annotated directly (1):
- LOL1 (lsd one like 1): involved in, IMP PMID:12732715
